Set: PFAS
Species: Homo sapiens
Database: Harmonizome dataset Pathway Commons Protein-Protein Interactions
Description: phosphoribosylformylglycinamidine synthase. Purines are necessary for many cellular processes, including DNA replication, transcription, and energy metabolism. Ten enzymatic steps are required to synthesize inosine monophosphate (IMP) in the de novo pathway of purine biosynthesis. The enzyme encoded by this gene catalyzes the fourth step of IMP biosynthesis. [provided by RefSeq, Jul 2008] (NCBI Entrez Gene Database, 5198)
Link: http://www.ncbi.nlm.nih.gov/gene/5198
Set type: interacting protein
Association: protein-protein associations from low-throughput or high-throughput protein-protein interaction data
Measurement: association by data aggregation

Genes (123):
- ABHD14A (abhydrolase domain containing 14A)
- ABRAXAS1 (abraxas 1, BRCA1 A complex subunit)
- ABRAXAS2 (abraxas 2, BRISC complex subunit)
- ALB (albumin)
- ANKFY1 (ankyrin repeat and FYVE domain containing 1)
- ARCN1 (archain 1 coat protein complex I subunit delta)
- BABAM1 (BRISC and BRCA1 A complex member 1)
- BABAM2 (BRISC and BRCA1 A complex member 2)
- BAG5 (BAG cochaperone 5)
- BARD1 (BRCA1 associated RING domain 1)
- BCAR3 (BCAR3 adaptor protein, NSP family member)
- BRCC3 (BRCA1/BRCA2-containing complex subunit 3)
- BZW2 (basic leucine zipper and W2 domains 2)
- CAPN1 (calpain 1)
- CAPZA1 (capping actin protein of muscle Z-line subunit alpha 1)
- CAPZB (capping actin protein of muscle Z-line subunit beta)
- CASK (calcium/calmodulin dependent serine protein kinase)
- CCNA1 (cyclin A1)
- CCNA2 (cyclin A2)
- CDK1 (cyclin dependent kinase 1)
- CHERP (calcium homeostasis endoplasmic reticulum protein)
- CKB (creatine kinase B)
- CNBP (CCHC-type zinc finger nucleic acid binding protein)
- COPG1 (coat protein complex I subunit gamma 1)
- COPS2 (COP9 signalosome subunit 2)
- CPNE1 (copine 1)
- DCPS (decapping enzyme, scavenger)
- DFFA (DNA fragmentation factor subunit alpha)
- DPP3 (dipeptidyl peptidase 3)
- DPY30 (dpy-30 histone methyltransferase complex regulatory subunit)
- ECHS1 (enoyl-CoA hydratase, short chain 1)
- EEF2 (eukaryotic translation elongation factor 2)
- EIF3A (eukaryotic translation initiation factor 3 subunit A)
- EIF5 (eukaryotic translation initiation factor 5)
- EPB41 (erythrocyte membrane protein band 4.1)
- ERP44 (endoplasmic reticulum protein 44)
- ETF1 (eukaryotic translation termination factor 1)
- F7 (coagulation factor VII)
- FERMT2 (FERM domain containing kindlin 2)
- FKBP4 (FKBP prolyl isomerase 4)
- FOXO3 (forkhead box O3)
- GANAB (glucosidase II alpha subunit)
- GET4 (guided entry of tail-anchored proteins factor 4)
- GINS3 (GINS complex subunit 3)
- GMPS (guanosine monophosphate synthase)
- HADHA (hydroxyacyl-CoA dehydrogenase trifunctional multienzyme complex subunit alpha)
- HK1 (hexokinase 1)
- HLA-B (major histocompatibility complex, class I, B)
- HSPA9 (heat shock protein family A (Hsp70) member 9)
- IKBKE (inhibitor of nuclear factor kappa B kinase subunit epsilon)
- ISOC1 (isochorismatase domain containing 1)
- KEAP1 (kelch like ECH associated protein 1)
- LARS1 (leucyl-tRNA synthetase 1)
- LDHB (lactate dehydrogenase B)
- LIN7C (lin-7 cell polarity scaffold C)
- MAD2L1 (mitotic arrest deficient 2 like 1)
- MAP1B (microtubule associated protein 1B)
- MAP1LC3A (microtubule associated protein 1 light chain 3 alpha)
- MAT2B (methionine adenosyltransferase 2 non-catalytic beta subunit)
- MAZ (MYC associated zinc finger protein)
- MCC (MCC regulator of Wnt signaling pathway)
- MCMBP (minichromosome maintenance complex binding protein)
- MSN (moesin)
- MTA2 (metastasis associated 1 family member 2)
- NAE1 (NEDD8 activating enzyme E1 subunit 1)
- NIBAN2 (niban apoptosis regulator 2)
- NIPSNAP1 (nipsnap homolog 1)
- NIPSNAP2 (nipsnap homolog 2)
- NOP53 (NOP53 ribosome biogenesis factor)
- NPEPPS (aminopeptidase puromycin sensitive)
- NRDC (nardilysin convertase)
- PA2G4 (proliferation-associated 2G4)
- PAK2 (p21 (RAC1) activated kinase 2)
- PARP1 (poly(ADP-ribose) polymerase 1)
- PDCD10 (programmed cell death 10)
- PFKP (phosphofructokinase, platelet)
- PGAM5 (PGAM family member 5, mitochondrial serine/threonine protein phosphatase)
- PGK1 (phosphoglycerate kinase 1)
- PHB2 (prohibitin 2)
- PPP6R3 (protein phosphatase 6 regulatory subunit 3)
- PRDX6 (peroxiredoxin 6)
- PRKAA1 (protein kinase AMP-activated catalytic subunit alpha 1)
- PRKAA2 (protein kinase AMP-activated catalytic subunit alpha 2)
- PRKAB1 (protein kinase AMP-activated non-catalytic subunit beta 1)
- PRKAB2 (protein kinase AMP-activated non-catalytic subunit beta 2)
- PRKAG1 (protein kinase AMP-activated non-catalytic subunit gamma 1)
- PRKAG2 (protein kinase AMP-activated non-catalytic subunit gamma 2)
- PRKDC (protein kinase, DNA-activated, catalytic subunit)
- RAP1GDS1 (Rap1 GTPase-GDP dissociation stimulator 1)
- RBM45 (RNA binding motif protein 45)
- RFC4 (replication factor C subunit 4)
- SASS6 (SAS-6 centriolar assembly protein)
- SEPHS1 (selenophosphate synthetase 1)
- SGK1 (serum/glucocorticoid regulated kinase 1)
- SGTA (small glutamine rich tetratricopeptide repeat co-chaperone alpha)
- SIRT7 (sirtuin 7)
- SLK (STE20 like kinase)
- SQSTM1 (sequestosome 1)
- SSU72 (SSU72 homolog, RNA polymerase II CTD phosphatase)
- SUMO2 (small ubiquitin like modifier 2)
- TARS1 (threonyl-tRNA synthetase 1)
- TFE3 (transcription factor binding to IGHM enhancer 3)
- THNSL1 (threonine synthase like 1)
- TMEM160 (transmembrane protein 160)
- TNFRSF10D (TNF receptor superfamily member 10d)
- TNRC6B (trinucleotide repeat containing adaptor 6B)
- TRAF6 (TNF receptor associated factor 6)
- TSC22D4 (TSC22 domain family member 4)
- UBA3 (ubiquitin like modifier activating enzyme 3)
- UBC (ubiquitin C)
- UBD (ubiquitin like modifier D)
- UBR1 (ubiquitin protein ligase E3 component n-recognin 1)
- UIMC1 (ubiquitin interaction motif containing 1)
- ULK1 (unc-51 like autophagy activating kinase 1)
- USP14 (ubiquitin specific peptidase 14)
- USP28 (ubiquitin specific peptidase 28)
- VCL (vinculin)
- VHL (von Hippel-Lindau tumor suppressor)
- VWA8 (von Willebrand factor A domain containing 8)
- WDR48 (WD repeat domain 48)
- XIAP (X-linked inhibitor of apoptosis)
- YWHAZ (tyrosine 3-monooxygenase/tryptophan 5-monooxygenase activation protein zeta)
- ZNF593 (zinc finger protein 593)
